Organism: Arabidopsis thaliana
Source: Gene Ontology annotations
Aspect: biological process
Evidence codes: IMP mutant phenotype

Genes annotated directly (1):
- PAP26 (purple acid phosphatase 26): acts upstream of or within, IMP PMID:15122033

Further genes annotated to more specific terms (11):
ACL AT2G42080 CER9 COAD J20 NOA1 PCC1 PDK RIF10 SNF4 WRI1

GO term: regulation of phosphorus metabolic process
Any process that modulates the frequency, rate or extent of the chemical reactions and pathways involving phosphorus or compounds containing phosphorus.
Identifier: GO:0051174
Synonyms: regulation of phosphorus metabolism
Parent terms: is a regulation of metabolic process
Regulates: regulates phosphorus metabolic process
Child terms with annotated genes: regulation of nucleotide metabolic process (4); positive regulation of phosphorus metabolic process (2); negative regulation of phosphorus metabolic process (1); regulation of acyl-CoA biosynthetic process (1); regulation of coenzyme A biosynthetic process (1); regulation of phospholipid metabolic process (5)
